GO term: telomere organization
Species: Macaca mulatta
Database: Gene Ontology annotations
Description: A process that is carried out at the cellular level which results in the assembly, arrangement of constituent parts, or disassembly of telomeres, terminal regions of a linear chromosome that include the telomeric DNA repeats and associated proteins.
Identifier: GO:0032200
Synonyms: chromosome organization, telomeric; organization of chromosome, telomeric region; telomere organisation
Parent terms: is a chromosome organization
Child terms with annotated genes: telomere maintenance (75); telomere assembly (4); telomere-telomerase complex assembly (1)
Aspect: biological process
Evidence codes: IEA electronic annotation

Genes annotated directly (1):
- ZNF524 (zinc finger protein 524): involved in, IEA

Further genes annotated to more specific terms (75):
- RAD52 (RAD52 homolog, DNA repair protein)
- TERF2 (telomeric repeat binding factor 2)
- RAD51C (RAD51 paralog C)
- NFRKB (nuclear factor related to kappaB binding protein)
- HSP90AB1 (heat shock protein 90 alpha family class B member 1)
- WRAP53 (WD repeat containing antisense to TP53)
- YY1 (YY1 transcription factor)
- TFPT (TCF3 fusion partner)
- EME2 (essential meiotic structure-specific endonuclease subunit 2)
- RTEL1 (regulator of telomere elongation helicase 1)
- GAR1 (GAR1 ribonucleoprotein)
- TEP1 (telomerase associated protein 1)
- NHEJ1 (non-homologous end joining factor 1)
- RAD51 (RAD51 recombinase)
- DSP (desmoplakin)
- TINF2 (TERF1 interacting nuclear factor 2)
- POT1 (protection of telomeres 1)
- ERCC1 (ERCC excision repair 1, endonuclease non-catalytic subunit)
- RIF1 (replication timing regulatory factor 1)
- TERF2IP (TERF2 interacting protein)
- NSMCE2 (NSE2 (MMS21) homolog, SMC5-SMC6 complex SUMO ligase)
- RUVBL1 (RuvB like AAA ATPase 1)
- DKC1 (dyskerin pseudouridine synthase 1)
- TERT (telomerase reverse transcriptase)
- SLX1A (structure-specific endonuclease subunit SLX1A)
- SLX4 (SLX4 structure-specific endonuclease subunit)
- PIF1 (PIF1 5'-to-3' DNA helicase)
- RPA1 (replication protein A1)
- INO80C (INO80 complex subunit C)
- ACTL6A (actin like 6A)
- XRCC6 (X-ray repair cross complementing 6)
- APEX1 (apurinic/apyrimidinic endodeoxyribonuclease 1)
- A0A5F7ZUD2
- PRKDC (protein kinase, DNA-activated, catalytic subunit)
- DCLRE1C (DNA cross-link repair 1C)
- SMC6 (structural maintenance of chromosomes 6)
- ATR (ATR serine/threonine kinase)
- ZBTB48 (zinc finger and BTB domain containing 48)
- DCLRE1B (DNA cross-link repair 1B)
- MRE11 (MRE11 homolog, double strand break repair nuclease)
- PCNA (proliferating cell nuclear antigen)
- DNA2 (DNA replication helicase/nuclease 2)
- ZNF827 (zinc finger protein 827)
- F6YRS3
- BLM (BLM RecQ like helicase)
- TERF1 (telomeric repeat binding factor 1)
- HSP90AA1 (heat shock protein 90 alpha family class A member 1)
- SP100 (SP100 nuclear antigen)
- RAD50 (RAD50 double strand break repair protein)
- ERCC4 (ERCC excision repair 4, endonuclease catalytic subunit)
- XRCC5 (X-ray repair cross complementing 5)
- STN1 (STN1 subunit of CST complex)
- INO80D (INO80 complex subunit D)
- CTC1 (CST telomere replication complex component 1)
- RAD51D (RAD51 paralog D)
- ATM (ATM serine/threonine kinase)
- ACD (ACD shelterin complex subunit and telomerase recruitment factor)
- PPP1CA (protein phosphatase 1 catalytic subunit alpha)
- ZNF365 (zinc finger protein 365)
- MUS81 (MUS81 structure-specific endonuclease subunit)
- SLC25A16 (solute carrier family 25 member 16)
- WRN (WRN RecQ like helicase)
- XRCC1 (X-ray repair cross complementing 1)
- INO80 (INO80 complex ATPase subunit)
- HMBOX1 (homeobox containing 1)
- NHP2 (NHP2 ribonucleoprotein)
- NBN (nibrin)
- UPF1 (UPF1 RNA helicase and ATPase)
- BRCA2 (BRCA2 DNA repair associated)
- XRCC3 (X-ray repair cross complementing 3)
- RPA2 (replication protein A2)
- A0A1D5QRA2
- LRRC34 (leucine rich repeat containing 34)
- PTGES3 (prostaglandin E synthase 3)
- NOP10 (NOP10 ribonucleoprotein)
